primary miRNA binding
Xenopus tropicalis, Gene Ontology annotations

Binding to a primary microRNA (pri-miRNA) transcript, an RNA molecule that is processed into a short hairpin-shaped structure called a pre-miRNA and finally into a functional miRNA. Both double-stranded and single-stranded regions of a pri-miRNA are required for binding.

Identifier: GO:0070878
Synonyms: pri-miRNA binding; primary microRNA binding
Parent terms: is a RNA binding
Aspect: molecular function
Evidence codes: IBA biological aspect of ancestor; IEA electronic annotation

Genes annotated directly (2):
- dgcr8 (DGCR8 microprocessor complex subunit): enables, IEA; IBA
- drosha (drosha ribonuclease type III): enables, IEA
